Phenotype: increased macrophage cytokine production
Species: Mus musculus
Database: Mouse Genome Informatics, Mammalian Phenotype annotations of single-gene genotypes
Description: greater production of macrophage-derived cytokine(s) due to biosynthesis or secretion following a cellular stimulus, resulting in an increase in its intracellular or extracellular levels
Identifier: MP:0011078
Parent terms: is a abnormal macrophage cytokine production

Genes whose perturbation gives this phenotype (12):
- Ddx46 (DEAD box helicase 46): Ddx46<em1Caox>/Ddx46<+> PMID:28846086
- Nlrp1a (NLR family, pyrin domain containing 1A): Nlrp1a<Neut1>/Nlrp1a<Neut1> PMID:23219391
- Cuedc2 (CUE domain containing 2): Cuedc2<tm1Qxia>/Cuedc2<tm1Qxia> PMID:24882011
- Yod1 (YOD1 deubiquitinase): Yod1<em1Smoc>/Yod1<em1Smoc> PMID:38789414
- Atg16l1 (autophagy related 16 like 1): Atg16l1<tm1.1Mvlc>/Atg16l1<tm1.1Mvlc> PMID:24553140
- Rc3h2 (ring finger and CCCH-type zinc finger domains 2): Rc3h2<tm1.2Cgv>/Rc3h2<tm1.2Cgv> PMID:23583642
- Fos (Fos proto-oncogene, AP-1 transcription factor subunit): Fos<tm1Wag>/Fos<tm1Wag> PMID:17178788
- Dusp11 (dual specificity phosphatase 11 (RNA/RNP complex 1-interacting)): Dusp11<Gt(BB0198)Wtsi>/Dusp11<Gt(BB0198)Wtsi> PMID:32796023
- Nfil3 (nuclear factor, interleukin 3, regulated): Nfil3<tm1Pbro>/Nfil3<tm1Pbro> PMID:24442434
- Il1r2 (interleukin 1 receptor, type II): Il1r2<tm1Yiw>/Il1r2<tm1Yiw> PMID:25725107
- Il17b (interleukin 17B): Il17b<em1Cya>/Il17b<em1Cya> PMID:36814913
- Trim8 (tripartite motif-containing 8): Trim8<tm1Hbsh>/Trim8<tm1Hbsh> PMID:28747347
